Organism: Xenopus laevis
Source: Gene Ontology annotations
Aspect: molecular function
Evidence codes: IEA electronic annotation

Genes annotated directly: enables, IEA (6):
ptgr1.2.L, ptgr1.L, ptgr1.3.L, ptgr3.S, ptgr2.S, ptgr3.L

GO term: 15-oxoprostaglandin 13-reductase [NAD(P)+] activity
Catalysis of the reaction: 13,14-dihydro-15-oxo-prostaglandin E2 + NAD(P)+ = 15-oxoprostaglandin E2 + H+ + NAD(P)H.
Identifier: GO:0047522
Synonyms: (5Z)-(15S)-11alpha-hydroxy-9,15-dioxoprostanoate:NAD(P)+ delta13-oxidoreductase activity; 15-oxo-Delta(13)-prostaglandin reductase activity; 15-oxoprostaglandin 13-oxidase [NAD(P)+] activity; 15-oxoprostaglandin 13-oxidase activity
Parent terms: is a oxidoreductase activity, acting on the CH-CH group of donors, NAD or NADP as acceptor
